Relations of Homo sapiens TBC1D3G in curated interaction databases, through Pathway Commons

TBC1D3G interacts with BAG3 (IntAct/BioGRID) [PMID 32296183]; BAG4 (IntAct/BioGRID) [PMID 32296183]; GEM (IntAct/BioGRID) [PMID 32296183]; GRB2 (IntAct/BioGRID) [PMID 32296183]; GTPBP3 (IntAct/BioGRID) [PMID 32296183]; MDFI (IntAct/BioGRID) [PMID 32296183]; PSMD2 (IntAct/BioGRID) [PMID 32296183]; ZRANB1 (IntAct/BioGRID) [PMID 32296183].